TG(20:4(5Z,8Z,11Z,14Z)/18:4(6Z,9Z,12Z,15Z)/18:3(9Z,12Z,15Z))
Homo sapiens, Harmonizome dataset HMDB Metabolites of Enzymes

Link: http://www.hmdb.ca/metabolites/HMDB54280
Set type: metabolite
Association: protein-metabolite associations by manual literature curation
Measurement: association by literature curation

Genes (34):
APOA1, APOA4, APOA5, APOB, APOC3, APOE, CD36, CEL, CES1, CETP, CPT1A, CPT1B, CPT2, DGAT1, DGAT2, LIPA, LIPC, LIPE, LIPF, LIPG, LPL, MGLL, MOGAT1, MOGAT2, MOGAT3,
MTTP, P4HB, PLB1, PNLIP, PNLIPRP1, PNLIPRP2, PNPLA3, PNPLA4, SLC27A1
